spondyloepimetaphyseal dysplasia with joint laxity type 1
Danio rerio, Alliance of Genome Resources disease annotations

A spondyloepimetaphyseal dysplasia with joint laxity characterized by vertebral abnormalities and ligamentous laxity that result in spinal misalignment and progressive severe kyphoscoliosis, thoracic asymmetry, and respiratory compromise that has material basis in homozygous or compound heterozygous mutation in the B3GALT6 gene on chromosome 1p36.33.

Identifier: DOID:0112198
Synonyms: SEMDJL1; spondyloepimetaphyseal dysplasia with joint laxity type 1, with or without fractures
Parent terms: is a autosomal recessive disease; is a spondyloepimetaphyseal dysplasia with joint laxity
Evidence codes: IEA electronic annotation

Associated genes (1):
- b3galt6 (beta-1,3-galactosyltransferase 6): implicated via orthology, IEA based on B3GALT6 (Hsa)
